Disease: benign familial mesial temporal lobe epilepsy
Species: Homo sapiens
Database: GenCC gene-disease validity submissions
Identifier: MONDO:0015586

Genes (1):
- CPA6 (carboxypeptidase A6): supportive (autosomal dominant, Orphanet) PMID:21922598
